# STXBP3

Organism: Homo sapiens
Source: Enrichr library BioPlex 2017
Set type: proteins that physically interact with the named protein or belong to its complex
Resource: http://bioplex.hms.harvard.edu/

Genes (11):
ICMT TUBA3C ASPH AAGAB STX4 GPRC5B GPR141 CDC50B TMEM97 IPPK PLPPR1
